# isopenicillin-N synthase activity

Organism: Aspergillus nidulans FGSC A4
Source: Gene Ontology annotations
Aspect: molecular function
Evidence codes: EXP inferred from experiment; IDA direct assay; IEA electronic annotation

Catalysis of the reaction: N-[(5S)-5-amino-5-carboxypentanoyl]-L-cysteinyl-D-valine + O2 = 2 H2O + isopenicillin N.

Genes annotated directly (1):
- ipnA: enables, EXP PMID:11755401; EXP PMID:28703303; IDA PMID:11094156; IDA PMID:3319778; 1 more

Identifier: GO:0016216
Synonyms: isopenicillin-N synthetase activity
Parent terms: is a oxidoreductase activity, acting on X-H and Y-H to form an X-Y bond, with oxygen as acceptor
